Organism: Homo sapiens
Source: ChEA3 tissue library, heart
Content: genes co-expressed with the factor in samples of this tissue

Co-expressed genes (300):
ACTBP9, TRBC2, MROH3P, RAX, C19orf84, GRB7, CLDN3, TMEM132D, CAPG, GUCA1A, CD164L2, GAP43, PALM3, C1orf94, TBX1, HTR2C, C1QL2, DPEP3, RTBDN, CRB3, CTC-512J14.7, FBXL16, CTD-2313D3.1, RESP18, PADI3,
VSTM2B, HMGA1P1, CPNE9, AC104131.1, UNC5A, ACTBP1, RHOV, ETV4, PTPRN, AADACL3, ADGRG5, CLDN7, ECEL1, SLC32A1, CLDN6, SLC25A3P1, CARMIL2, SPINT1, CKMT1A, EPHX3, SEMG1, RPL8P2, CKMT1B, SPANXC, BIK,
RTN4R, CRYBG2, PDCL2, CBLC, CCDC92B, LARGE2, PRR35, EPHA1, CYP2S1, GPR143, PRSS8, HTR3A, VDAC1P10, ELMO3, PYDC1, LSR, FAM220CP, NANOGP2, EEF1A1P34, RPSAP49, SLC25A5P5, ACTB, FGF4, SNCB, FAM90A28P,
TUBB8P7, NGB, AC091654.7, HMGA1, PABPC1L2B, RP11-104D3.2, MATK, KRTCAP3, LGALS7B, KREMEN2, C12orf56, GRIK5, RBPJL, MAGEA2, NLRP2, POU5F1, EEF1A1P42, RPS3P6, PKMYT1, SOX15, TUBB8B, SERPINH1P1, UBE2SP2, DMRTB1, RPS4XP13,
CNIH2, HLA-G, TMEM125, NANOGP8, RP11-240B13.2, MAGEA2B, EEF1A1P5, VGF, EEF1A1P38, FBXO2, PYY, PMAIP1, CTD-2063L20.1, CDC20, KCNF1, PKP3, CTB-102L5.4, KLK8, TERT, ANKRD33, GRM4, DPPA2, FCHO1, RP11-88I21.1, FAM131B,
TPSP2, TUBB8, MAGEB17, RPL3P5, RPS2P48, SEPHS1, HMGB3P6, EEF1A1P12, ZNF165, TUBB8P6, ACTBP2, CRYGEP, TUBB2B, CD19, RPL3P12, KRT36, KRT75, ANO9, EEF1A1P7, KLK13, C7orf57, ST14, SPANXB1, TLX3, DCAF12L1,
LLNLF-173C4.2, LHFPL4, NR5A1, ZNF296, RIT2, AF165138.7, RP11-356M20.1, STMN2, RP11-12M9.4, TUBB3, LYPD3, TCERG1L, EEF1A1P16, GABRA3, BARX1, KDF1, P2RX2, RP11-627K11.1, RP5-878I13.1, SOX14, TEX19, AC022182.2, RPSAP46, UTF1, WNT7B,
SMIM24, RP11-543B16.2, CTD-2545M3.6, PPIAL4C, RPL5P12, KRT32, RP1-15D7.1, GABRQ, HNRNPA1P13, DBNDD1, FOXB1, GAPDHP74, OR52A1, SUCNR1, PLK1, ENO2, TUBBP2, RP11-692N5.2, GNG4, KLHDC8A, CRYGD, EEF1A1P17, KB-1090H4.2, ERAS, FOXG1,
NUTM1, GRHL3, FOXH1, RP4-612B15.2, AC068137.13, CDC42BPG, HTR6, HNRNPA1P32, RP11-440K22.1, BCL2L12, BCL2L10, KIF5A, CHGA, RPL3P7, RTP1, RPL10L, CALHM3, RPS4XP20, CALB1, CYP2A13, POU3F1, PFN1P1, MAD2L2, RPSAP11, RPSAP29,
EEF1A1P1, KCNQ2, PDE6G, GAL, AP1M2, FGF19, CTC-458A3.1, RDH8, RP11-44N17.1, CTB-88F18.3, UPP1, GALE, LHX5, GH2, GARIN1B, LIMD2, CYTL1, GRIK4, PRKCG, ACTG1, CDX4, ABRACL, ZFP42, KRT3, LMTK3,
CHRNA9, SUSD3, MSX2P1, GDAP1L1, CDH1, F2RL1, ZDHHC22, KRT18P29, FTLP14, ELF3, RPLP0P11, CRIPTO3, PKMP4, PLAU, NPM1P50, SLC4A11, SPATA16, NKX1-2, NMU, HNRNPA1P44, ANKRD24, CDCA5, EEF1A1P33, AEN, DENND1C,
CTD-2278I10.6, RP11-350D17.3, CLPSL2, RPSAP28, COL7A1, MMP13, ZNF581, RPL7P5, FOXA3, ACTG1P19, MFSD6L, SSC4D, RNASEH2A, RPS15AP9, RPS6KA1, FA2H, TEDC2, SYT6, BHLHE23, RP11-147K6.2, ZCCHC12, PAFAH1B3, TRIM39-RPP21, DRD4, ZSCAN10

Transcription factor: OLIG2 (oligodendrocyte transcription factor 2)
